Organism: Homo sapiens
Source: MSigDB 2026.2.Hs, GO biological process

Members (12):
ADCYAP1R1 ASPH CAV1 CD4 GRIN1 P2RX2 P2RX3 P2RX4 P2RX5 P2RX7 PLA2G1B TRPC3

Set: GOBP_POSITIVE_REGULATION_OF_CALCIUM_ION_TRANSPORT_INTO_CYTOSOL
positive regulation of calcium ion transport into cytosol
Exact source: GO:0010524
